Organism: Homo sapiens
Source: TFLink, small- and large-scale evidence (part 4 of 4)

Targets, continued:
SLC17A7, SLC17A9, SLC18B1, SLC19A1, SLC19A2, SLC1A1, SLC1A3, SLC1A4, SLC1A5, SLC20A1, SLC20A2, SLC22A11, SLC22A12, SLC22A15, SLC22A23, SLC22A31, SLC22A4, SLC22A5, SLC22A7, SLC23A1, SLC24A1, SLC25A1, SLC25A10, SLC25A11, SLC25A12,
SLC25A13, SLC25A14, SLC25A15, SLC25A16, SLC25A17, SLC25A19, SLC25A20, SLC25A22, SLC25A23, SLC25A24, SLC25A25, SLC25A26, SLC25A27, SLC25A28, SLC25A29, SLC25A3, SLC25A30, SLC25A31, SLC25A32, SLC25A33, SLC25A35, SLC25A36, SLC25A37, SLC25A38, SLC25A39,
SLC25A4, SLC25A40, SLC25A42, SLC25A43, SLC25A44, SLC25A45, SLC25A46, SLC25A48, SLC25A5, SLC25A51, SLC25A53, SLC25A6, SLC26A11, SLC26A2, SLC26A4, SLC26A5, SLC26A6, SLC26A8, SLC27A1, SLC27A2, SLC27A4, SLC27A5, SLC29A1, SLC29A2, SLC29A3,
SLC2A1, SLC2A10, SLC2A12, SLC2A13, SLC2A4, SLC2A4RG, SLC2A5, SLC2A6, SLC2A7, SLC2A8, SLC2A9, SLC30A1, SLC30A10, SLC30A5, SLC30A6, SLC30A7, SLC30A9, SLC31A1, SLC31A2, SLC33A1, SLC33A2, SLC35A1, SLC35A2, SLC35A3, SLC35A4,
SLC35A5, SLC35B1, SLC35B2, SLC35B3, SLC35B4, SLC35C1, SLC35D1, SLC35D2, SLC35D4, SLC35E1, SLC35E2A, SLC35E2B, SLC35E3, SLC35E4, SLC35F2, SLC35F4, SLC35F5, SLC35F6, SLC35G1, SLC35G6, SLC35H1, SLC36A1, SLC36A4, SLC37A1, SLC37A2,
SLC37A3, SLC38A1, SLC38A10, SLC38A12, SLC38A2, SLC38A5, SLC38A6, SLC38A7, SLC38A8, SLC38A9, SLC39A1, SLC39A10, SLC39A11, SLC39A13, SLC39A14, SLC39A3, SLC39A6, SLC39A7, SLC39A8, SLC39A9, SLC3A2, SLC41A1, SLC41A2, SLC43A1, SLC43A2,
SLC44A1, SLC45A2, SLC45A3, SLC45A4, SLC46A3, SLC48A1, SLC49A3, SLC49A4, SLC4A1, SLC4A11, SLC4A1AP, SLC4A2, SLC4A7, SLC4A8, SLC50A1, SLC52A2, SLC52A3, SLC5A11, SLC5A3, SLC5A5, SLC5A6, SLC60A2, SLC61A1, SLC66A1, SLC66A1LP,
SLC66A2, SLC66A3, SLC67A1, SLC67A2, SLC6A12, SLC6A14, SLC6A6, SLC6A8, SLC6A9, SLC71A1, SLC71A2, SLC71A3P, SLC75A1, SLC7A1, SLC7A11, SLC7A2, SLC7A5, SLC7A6, SLC7A6OS, SLC7A7, SLC7A8, SLC8A2, SLC8A3, SLC9A1, SLC9A2,
SLC9A5, SLC9A6, SLC9A7, SLC9A8, SLC9B1, SLC9B2, SLC9D1, SLCO1A2, SLCO2B1, SLCO4A1, SLCO4C1, SLCO5A1, SLF1, SLF2, SLFN5, SLIRP, SLIRP-OT1, SLK, SLMAP, SLTM, SLU7, SLX4, SLX4IP, SLX9, SMAD1,
SMAD2, SMAD3, SMAD5, SMAD6, SMAD7, SMAGP, SMAP1, SMAP2, SMARCA2, SMARCA4, SMARCA5, SMARCAD1, SMARCAL1, SMARCB1, SMARCC1, SMARCC2, SMARCD1, SMARCD2, SMARCE1, SMC1A, SMC1B, SMC2, SMC3, SMC4, SMC5,
SMC6, SMCHD1, SMCO2, SMCO4, SMCR8, SMDT1, SMG1, SMG5, SMG6, SMG7, SMG8, SMG9, SMIM1, SMIM10, SMIM10L1, SMIM10L2A, SMIM10L2B, SMIM12, SMIM13, SMIM14, SMIM15, SMIM19, SMIM20, SMIM26, SMIM29,
SMIM30, SMIM31, SMIM35, SMIM5, SMIM7, SMIM8, SMKR1, SMNDC1, SMOX, SMPD1, SMPD2, SMPD3, SMPD4, SMPDL3B, SMS, SMTN, SMU1, SMUG1, SMURF1, SMURF2, SMYD1, SMYD3, SMYD4, SMYD5, SNAI1,
SNAI3, SNAP23, SNAP29, SNAP47, SNAPC1, SNAPC2, SNAPC3, SNAPC4, SNAPC5, SNAPIN, SNCB, SND1, SNED1, SNF8, SNIP1, SNN, SNORC, SNRK, SNRNP200, SNRNP25, SNRNP27, SNRNP35, SNRNP40, SNRNP48, SNRNP70,
SNRPA, SNRPA1, SNRPB, SNRPB2, SNRPC, SNRPD1, SNRPD2, SNRPD3, SNRPE, SNRPF, SNRPG, SNTA1, SNTB2, SNU13, SNUPN, SNW1, SNX1, SNX10, SNX11, SNX12, SNX13, SNX14, SNX15, SNX16, SNX17,
SNX18, SNX19, SNX2, SNX21, SNX25, SNX27, SNX29, SNX3, SNX30, SNX33, SNX4, SNX5, SNX7, SNX8, SOAT1, SOCS1, SOCS2, SOCS3, SOCS4, SOCS5, SOCS6, SOCS7, SOD1, SOD2, SOHLH1,
SOHLH2, SON, SORBS1, SORBS3, SORCS2, SORL1, SORT1, SOS1, SOS2, SOST, SOWAHC, SOWAHD, SOX12, SOX13, SOX3, SOX6, SOX7, SOX8, SP1, SP100, SP110, SP140L, SP2, SP3, SP4,
SP5, SP8, SPACA5, SPACA6, SPACA9, SPAG1, SPAG16, SPAG17, SPAG4, SPAG5, SPAG7, SPAG8, SPAG9, SPART, SPAST, SPATA1, SPATA12, SPATA17, SPATA18, SPATA2, SPATA24, SPATA2L, SPATA32, SPATA33, SPATA4,
SPATA6, SPATA6L, SPATA7, SPATC1L, SPATS2, SPATS2L, SPC24, SPC25, SPCS1, SPCS2, SPCS3, SPDL1, SPECC1, SPECC1L, SPEF1, SPEF2, SPEG, SPEN, SPESP1, SPG11, SPG21, SPG7, SPHK1, SPHK2, SPICE1,
SPIN1, SPIN2B, SPIN3, SPIN4, SPINDOC, SPINK4, SPINK5, SPINT1, SPINT2, SPIRE2, SPMAP2L, SPMIP8, SPN, SPNS1, SPO11, SPOCD1, SPON2, SPOP, SPOPL, SPOUT1, SPPL2A, SPPL2B, SPPL3, SPR, SPRED1,
SPRED2, SPRING, SPRR1B, SPRY1, SPRY2, SPRY4, SPRYD3, SPRYD4, SPRYD7, SPSB1, SPSB2, SPSB3, SPSB4, SPTAN1, SPTB, SPTBN1, SPTBN4, SPTLC1, SPTLC2, SPTLC3, SPTSSA, SPTSSB, SPTY2D1, SQLE, SQOR,
SQSTM1, SRA1, SRBD1, SRC, SRCAP, SRCIN1, SRD5A1, SRD5A3, SREBF1, SREBF2, SREK1, SREK1IP1, SRF, SRFBP1, SRGAP1, SRGAP2, SRGAP2B, SRGAP2C, SRGAP3, SRI, SRM, SRP14, SRP19, SRP54, SRP68,
SRP72, SRP9, SRPK1, SRPK2, SRPRA, SRPRB, SRR, SRRD, SRRM1, SRRM2, SRRM3, SRRM4, SRRM5, SRRT, SRSF1, SRSF10, SRSF11, SRSF2, SRSF3, SRSF4, SRSF5, SRSF6, SRSF7, SRSF8, SRSF9,
SS18, SS18L1, SS18L2, SSB, SSBP1, SSBP2, SSBP3, SSBP4, SSC4D, SSH1, SSH2, SSH3, SSNA1, SSR1, SSR2, SSR3, SSR4, SSRP1, SSTR5, SSU72, SSX2IP, ST13, ST20, ST3GAL1, ST3GAL2,
ST3GAL3, ST3GAL4, ST3GAL5, ST6GAL1, ST6GALNAC1, ST6GALNAC2, ST6GALNAC6, ST7, ST7L, ST8SIA4, ST8SIA6, STAG1, STAG2, STAG3, STAM, STAM2, STAMBP, STAP1, STAP2, STAR, STARD10, STARD3, STARD3NL, STARD4, STARD5,
STARD6, STARD7, STARD9, STAT1, STAT2, STAT3, STAT5B, STAT6, STAU1, STBD1, STC2, STEAP1, STEAP1B, STEAP2, STEAP3, STEEP1, STIL, STIM1, STIM2, STIMATE, STIMATE-MUSTN1, STIP1, STK10, STK11, STK11IP,
STK16, STK17B, STK24, STK25, STK26, STK3, STK31, STK32C, STK33, STK35, STK36, STK38, STK4, STK40, STKLD1, STMN1, STMN3, STMP1, STN1, STOM, STOML1, STOML2, STON2, STOX1, STOX2,
STPG1, STPG2, STPG3, STPG4, STRADA, STRADB, STRAP, STRBP, STRC, STRIP1, STRIP2, STRN, STRN3, STRN4, STT3A, STT3B, STUB1, STX10, STX11, STX12, STX16, STX16-NPEPL1, STX17, STX18, STX1A,
STX1B, STX2, STX3, STX4, STX5, STX6, STX7, STX8, STXBP1, STXBP2, STXBP3, STXBP5L, STYK1, STYX, STYXL1, SUB1, SUCLA2, SUCLG1, SUCLG2, SUCO, SUDS3, SUFU, SUGCT, SUGP1, SUGP2,
SUGT1, SULF2, SULT1A1, SULT2B1, SULT6B1, SUMF1, SUMF2, SUMO1, SUMO2, SUMO3, SUN1, SUN2, SUN3, SUOX, SUPT16H, SUPT20H, SUPT3H, SUPT4H1, SUPT5H, SUPT6H, SUPT7L, SUPV3L1, SURF1, SURF2, SURF4,
SURF6, SUSD1, SUSD3, SUSD6, SUV39H1, SUV39H2, SUZ12, SV2B, SV2C, SVBP, SVIL, SVOP, SWAP70, SWI5, SWSAP1, SWT1, SYAP1, SYBU, SYCE2, SYCE3, SYCN, SYCP2, SYCP2L, SYDE2, SYF2,
SYK, SYMPK, SYN1, SYN2, SYNCRIP, SYNE2, SYNE4, SYNGAP1, SYNGR2, SYNGR4, SYNJ1, SYNJ2, SYNJ2BP, SYNJ2BP-COX16, SYNPO, SYNRG, SYP, SYPL1, SYPL2, SYS1, SYS1-DBNDD2, SYT1, SYT11, SYT12, SYT17,
SYT3, SYT5, SYT7, SYT8, SYTL1, SYTL2, SYVN1, SZRD1, SZT2, TAB1, TAB2, TACC2, TACC3, TACO1, TACR2, TADA1, TADA2B, TADA3, TAF1, TAF10, TAF11, TAF12, TAF13, TAF1A, TAF1B,
TAF1C, TAF1D, TAF2, TAF3, TAF4, TAF4B, TAF5, TAF5L, TAF6, TAF6L, TAF7, TAF8, TAF9, TAF9B, TAFA2, TAFA4, TAFAZZIN, TAGAP, TAGLN2, TAL1, TALDO1, TAMM41, TANC1, TANGO2, TANGO6,
TANK, TAOK1, TAOK2, TAOK3, TAP1, TAP2, TAPBP, TAPBPL, TAPT1, TARBP1, TARBP2, TARDBP, TARS1, TARS2, TAS1R1, TAS1R3, TAS2R1, TAS2R14, TASOR, TASOR2, TASP1, TATDN1, TATDN2, TATDN3, TAX1BP1,
TAX1BP3, TBC1D1, TBC1D10A, TBC1D10B, TBC1D12, TBC1D13, TBC1D14, TBC1D15, TBC1D16, TBC1D17, TBC1D2, TBC1D20, TBC1D22A, TBC1D22B, TBC1D23, TBC1D24, TBC1D25, TBC1D26, TBC1D28, TBC1D2B, TBC1D30, TBC1D31, TBC1D32, TBC1D3F, TBC1D3H,
TBC1D4, TBC1D5, TBC1D7, TBC1D8, TBC1D8B, TBC1D9, TBCA, TBCB, TBCC, TBCCD1, TBCD, TBCE, TBCEL, TBCK, TBK1, TBKBP1, TBL1X, TBL1XR1, TBL2, TBL3, TBP, TBPL1, TBPL2, TBX1, TBX10,
TBX18, TBX2, TBX3, TBX4, TBX6, TBXAS1, TCAF1, TCAF2C, TCAIM, TCAP, TCEA1, TCEA2, TCEAL1, TCEAL8, TCEANC, TCEANC2, TCERG1, TCF12, TCF19, TCF25, TCF3, TCF4, TCF7L2, TCFL5, TCHHL1,
TCHP, TCIRG1, TCL1B, TCN1, TCN2, TCOF1, TCP1, TCP11L1, TCP11L2, TCTA, TCTN1, TCTN2, TCTN3, TDG, TDH, TDP1, TDP2, TDRD1, TDRD12, TDRD3, TDRD5, TDRD7, TDRKH, TEAD1, TEAD2,
TEAD3, TEAD4, TEC, TECPR1, TECPR2, TECR, TEDC1, TEDC2, TEF, TEFM, TEKT3, TELO2, TEN1, TENM4, TENT2, TENT4A, TENT4B, TENT5A, TENT5B, TENT5C, TEP1, TEPSIN, TERF1, TERF2, TERF2IP,
TES, TESC, TESK1, TESK2, TESMIN, TET2, TET3, TEX10, TEX14, TEX2, TEX22, TEX261, TEX264, TEX28, TEX30, TEX38, TEX44, TEX55, TFAM, TFAP2A, TFAP2C, TFAP4, TFB1M, TFB2M, TFCP2,
TFDP1, TFDP2, TFE3, TFEB, TFF1, TFF3, TFG, TFIP11, TFPT, TFR2, TFRC, TGDS, TGFA, TGFB1, TGFB2, TGFB3, TGFBI, TGFBR1, TGFBR2, TGFBR3, TGFBRAP1, TGIF1, TGIF2, TGIF2-RAB5IF, TGM5,
TGOLN2, TGS1, THADA, THAP1, THAP10, THAP11, THAP12, THAP2, THAP3, THAP4, THAP5, THAP6, THAP7, THAP8, THAP9, THBD, THBS1, THBS2, THBS3, THBS4, THEM4, THEM6, THNSL1, THOC1, THOC2,
THOC3, THOC5, THOC6, THOC7, THOP1, THPO, THRA, THRAP3, THRB, THSD7B, THSD8, THTPA, THUMPD1, THUMPD2, THUMPD3, THYN1, TIA1, TIAL1, TIAM1, TICAM1, TICAM2, TICRR, TIFA, TIGAR, TIGD1,
TIGD2, TIGD3, TIGD4, TIGD5, TIGD6, TIGD7, TIMCC, TIMD4, TIMELESS, TIMM10, TIMM10B, TIMM13, TIMM17A, TIMM17B, TIMM21, TIMM22, TIMM23, TIMM23B, TIMM29, TIMM44, TIMM50, TIMM8A, TIMM8B, TIMM9, TIMMDC1,
TIMP1, TINF2, TIPARP, TIPE1, TIPIN, TIPRL, TJAP1, TJP1, TJP2, TJP3, TK1, TK2, TKFC, TKT, TKTL1, TKTL2, TLCD1, TLCD2, TLCD3B, TLCD4, TLCD4-RWDD3, TLCD5, TLE1, TLE2, TLE3,
TLE4, TLE6, TLL1, TLL2, TLN1, TLN2, TLNRD1, TLR2, TLR5, TM2D2, TM2D3, TM4SF19, TM4SF4, TM4SF5, TM7SF2, TM7SF3, TM9SF1, TM9SF2, TM9SF4, TMA16, TMA7, TMBIM1, TMBIM4, TMBIM6, TMC1,
TMC4, TMC6, TMC7, TMC8, TMCC1, TMCC3, TMCO1, TMCO2, TMCO4, TMCO6, TMED1, TMED10, TMED2, TMED3, TMED4, TMED5, TMED7, TMED8, TMED9, TMEM101, TMEM102, TMEM105, TMEM106A, TMEM106B, TMEM106C,
TMEM107, TMEM11, TMEM115, TMEM116, TMEM117, TMEM120A, TMEM120B, TMEM121, TMEM123, TMEM125, TMEM126A, TMEM126B, TMEM127, TMEM128, TMEM129, TMEM131, TMEM131L, TMEM132A, TMEM132E, TMEM134, TMEM135, TMEM138, TMEM139, TMEM140, TMEM141,
TMEM143, TMEM144, TMEM145, TMEM147, TMEM14A, TMEM14B, TMEM14C, TMEM150A, TMEM150B, TMEM154, TMEM158, TMEM160, TMEM161A, TMEM161B, TMEM164, TMEM165, TMEM167A, TMEM167B, TMEM168, TMEM170A, TMEM170B, TMEM175, TMEM177, TMEM178B, TMEM179,
TMEM179B, TMEM18, TMEM181, TMEM182, TMEM183A, TMEM184A, TMEM184C, TMEM185A, TMEM185B, TMEM186, TMEM187, TMEM191C, TMEM192, TMEM198, TMEM200B, TMEM203, TMEM204, TMEM205, TMEM208, TMEM209, TMEM210, TMEM214, TMEM216, TMEM217, TMEM218,
TMEM219, TMEM220, TMEM221, TMEM222, TMEM223, TMEM230, TMEM231, TMEM232, TMEM234, TMEM237, TMEM238, TMEM238L, TMEM239, TMEM242, TMEM243, TMEM245, TMEM247, TMEM248, TMEM25, TMEM250, TMEM254, TMEM256, TMEM256-PLSCR3, TMEM258, TMEM259,
TMEM260, TMEM263, TMEM265, TMEM266, TMEM267, TMEM268, TMEM272, TMEM273, TMEM33, TMEM37, TMEM38A, TMEM38B, TMEM39A, TMEM39B, TMEM41A, TMEM41B, TMEM42, TMEM43, TMEM44, TMEM45A, TMEM50A, TMEM50B, TMEM51, TMEM52, TMEM53,
TMEM59, TMEM60, TMEM62, TMEM63A, TMEM63B, TMEM63C, TMEM64, TMEM65, TMEM67, TMEM68, TMEM69, TMEM70, TMEM79, TMEM80, TMEM87A, TMEM87B, TMEM91, TMEM94, TMEM97, TMEM9B, TMF1, TMIE, TMOD1, TMOD2, TMOD3,
TMPO, TMPPE, TMPRSS13, TMPRSS4, TMPRSS9, TMSB10, TMSB4X, TMT1A, TMT1B, TMTC2, TMTC3, TMTC4, TMUB1, TMUB2, TMX1, TMX2, TMX3, TMX4, TNFAIP1, TNFAIP2, TNFAIP3, TNFAIP8, TNFRSF10A, TNFRSF10B, TNFRSF10D,
TNFRSF14, TNFRSF19, TNFRSF1A, TNFRSF21, TNFRSF8, TNFSF12, TNFSF14, TNFSF4, TNFSF9, TNIK, TNIP1, TNIP2, TNK2, TNKS, TNKS2, TNNC1, TNNC2, TNNI3K, TNNT1, TNNT3, TNPO1, TNPO2, TNPO3, TNRC18, TNRC6A,
TNRC6B, TNRC6C, TNS1, TNS2, TNS4, TOB1, TOB2, TOE1, TOGARAM1, TOLLIP, TOM1, TOM1L2, TOMM20, TOMM20L, TOMM22, TOMM34, TOMM40, TOMM40L, TOMM5, TOMM6, TOMM7, TOMM70, TONSL, TOP1, TOP1MT,
TOP2A, TOP2B, TOP3A, TOP3B, TOP6BL, TOPBP1, TOPORS, TOR1A, TOR1AIP1, TOR1AIP2, TOR1B, TOR2A, TOR3A, TOR4A, TOX4, TP53, TP53BP1, TP53BP2, TP53I3, TP53INP1, TP53INP2, TP53RK, TPBG, TPCN1, TPCN2,
TPD52, TPD52L1, TPD52L2, TPGS1, TPGS2, TPH2, TPK1, TPM1, TPM2, TPM3, TPM4, TPMT, TPP1, TPP2, TPR, TPRA1, TPRG1, TPRG1L, TPRKB, TPRN, TPST1, TPT1, TPX2, TRA2A, TRA2B,
TRADD, TRAF1, TRAF2, TRAF3IP2, TRAF4, TRAF5, TRAF6, TRAF7, TRAFD1, TRAIP, TRAJ6, TRAJ7, TRAK1, TRAK2, TRAM1, TRAM2, TRANK1, TRAP1, TRAPPC1, TRAPPC10, TRAPPC12, TRAPPC13, TRAPPC14, TRAPPC2, TRAPPC2B,
TRAPPC2L, TRAPPC3, TRAPPC4, TRAPPC5, TRAPPC6A, TRAPPC6B, TRAPPC8, TRAPPC9, TRAV18, TRBV6-1, TRBV7-6, TRDMT1, TREML4, TRERF1, TREX1, TRIAP1, TRIB1, TRIB3, TRIL, TRIM11, TRIM13, TRIM14, TRIM15, TRIM16, TRIM16L,
TRIM21, TRIM23, TRIM24, TRIM25, TRIM26, TRIM27, TRIM28, TRIM29, TRIM31, TRIM32, TRIM33, TRIM35, TRIM36, TRIM37, TRIM39, TRIM4, TRIM41, TRIM44, TRIM45, TRIM46, TRIM47, TRIM5, TRIM52, TRIM55, TRIM56,
TRIM58, TRIM59, TRIM62, TRIM65, TRIM66, TRIM67, TRIM69, TRIM7, TRIM8, TRIM9, TRIO, TRIOBP, TRIP10, TRIP11, TRIP12, TRIP13, TRIP4, TRIP6, TRIQK, TRIR, TRIT1, TRMO, TRMT1, TRMT10A, TRMT10B,
TRMT10C, TRMT11, TRMT112, TRMT13, TRMT1L, TRMT2A, TRMT2B, TRMT44, TRMT5, TRMT6, TRMT61A, TRMT61B, TRMT9B, TRMU, TRNAU1AP, TRNT1, TRO, TROAP, TRPC4AP, TRPM1, TRPM4, TRPM7, TRPT1, TRPV2, TRPV3,
TRUB1, TRUB2, TSACC, TSC1, TSC2, TSC22D1, TSC22D2, TSC22D3, TSC22D4, TSEN15, TSEN2, TSEN34, TSEN54, TSFM, TSG101, TSGA10, TSGA10IP, TSHR, TSHZ3, TSKU, TSLIG1, TSLIG2, TSLIG3A, TSLIG3B, TSLIG3C,
TSN, TSNARE1, TSNAX, TSNAX-DISC1, TSNAXIP1, TSPAN10, TSPAN12, TSPAN13, TSPAN15, TSPAN16, TSPAN17, TSPAN18, TSPAN3, TSPAN32, TSPAN33, TSPAN4, TSPAN9, TSPO, TSPOAP1, TSPYL1, TSPYL2, TSPYL4, TSPYL5, TSR1, TSR2,
TSR3, TSSC4, TSSK3, TSSK6, TST, TSTD1, TSTD2, TTBK1, TTBK2, TTC1, TTC12, TTC13, TTC14, TTC16, TTC17, TTC19, TTC21A, TTC21B, TTC22, TTC23, TTC23L, TTC27, TTC28, TTC29, TTC3,
TTC31, TTC32, TTC33, TTC39A, TTC39B, TTC4, TTC5, TTC6, TTC7A, TTC8, TTC9, TTC9C, TTF1, TTF2, TTI1, TTI2, TTK, TTL, TTLL1, TTLL11, TTLL12, TTLL13, TTLL4, TTLL5, TTLL6,
TTLL7, TTLL9, TTPAL, TTYH1, TTYH3, TUBA1A, TUBA1B, TUBA1C, TUBA4A, TUBB, TUBB1, TUBB2A, TUBB2B, TUBB4B, TUBD1, TUBE1, TUBG1, TUBG2, TUBGCP3, TUBGCP4, TUBGCP5, TUBGCP6, TUFM, TUFT1, TULP2,
TULP3, TULP4, TUSC1, TUSC2, TUT1, TUT7, TVP23B, TWF1, TWF2, TWNK, TWSG1, TXLNA, TXLNG, TXN, TXN2, TXNDC11, TXNDC12, TXNDC15, TXNDC16, TXNDC17, TXNDC9, TXNIP, TXNL1, TXNL4A, TXNL4B,
TXNRD1, TXNRD2, TXNRD3, TYK2, TYMP, TYMS, TYSND1, TYW1, TYW1B, TYW2, TYW3, TYW5, TZMP1, U2AF1L4, U2AF2, U2SURP, UACA, UAP1, UBA1, UBA2, UBA52, UBA6, UBAC1, UBAC2, UBALD1,
UBALD2, UBAP1, UBAP2, UBAP2L, UBASH3B, UBB, UBC, UBE2A, UBE2B, UBE2C, UBE2D1, UBE2D2, UBE2D3, UBE2D4, UBE2E1, UBE2E3, UBE2F, UBE2F-SCLY, UBE2G1, UBE2G2, UBE2H, UBE2I, UBE2J1, UBE2J2, UBE2K,
UBE2L5, UBE2M, UBE2N, UBE2O, UBE2Q1, UBE2Q2, UBE2Q2P16, UBE2R2, UBE2S, UBE2T, UBE2V1, UBE2V2, UBE2W, UBE2Z, UBE3A, UBE3B, UBE3C, UBE3D, UBE4A, UBE4B, UBFD1, UBIAD1, UBL3, UBL4A, UBL5,
UBL7, UBLCP1, UBN1, UBN2, UBOX5, UBP1, UBQLN1, UBQLN4, UBR1, UBR2, UBR4, UBR5, UBR7, UBTD1, UBTF, UBXN1, UBXN10, UBXN11, UBXN2A, UBXN2B, UBXN4, UBXN6, UBXN7, UBXN8, UCHL3,
UCHL5, UCK1, UCK2, UCKL1, UCP2, UEVLD, UFC1, UFD1, UFL1, UFM1, UFSP1, UFSP2, UGCG, UGDH, UGGT1, UGGT2, UGP2, UGT1A6, UGT8, UHRF2, UIMC1, ULBP1, ULBP2, ULBP3, ULK3,
ULK4, UMAD1, UMPS, UNC13A, UNC13B, UNC13D, UNC45A, UNC50, UNC5A, UNC79, UNC93B1, UNG, UNK, UNKL, UPF1, UPF2, UPF3A, UPF3B, UPK1A, UPK3B, UPK3BL1, UPP1, UPP2, UQCC1, UQCC2,
UQCC4, UQCC5, UQCC6, UQCR10, UQCR11, UQCRB, UQCRC1, UQCRC2, UQCRH, UQCRQ, URB1, URB2, URGCP, URI1, URM1, UROD, UROS, USB1, USE1, USF1, USF3, USH1G, USHBP1, USO1, USP1,
USP10, USP11, USP12, USP13, USP14, USP15, USP19, USP2, USP20, USP21, USP22, USP24, USP25, USP27X, USP28, USP3, USP30, USP31, USP32, USP33, USP34, USP35, USP36, USP37, USP38,
USP39, USP4, USP40, USP42, USP43, USP45, USP47, USP48, USP49, USP5, USP51, USP53, USP54, USP6, USP6NL, USP7, USP8, USP9X, USPL1, UST, UTP11, UTP14A, UTP15, UTP18, UTP20,
UTP23, UTP25, UTP3, UTP4, UTP6, UTRN, UVRAG, UVSSA, UXS1, UXT, VAC14, VAMP1, VAMP2, VAMP3, VAMP4, VAMP7, VAMP8, VANGL1, VAPA, VAPB, VARS1, VARS2, VASH1, VASN, VASP,
VAV2, VAV3, VAX2, VCF1, VCF2, VCL, VCP, VCPIP1, VCPKMT, VDAC1, VDAC2, VDAC3, VEGFA, VEGFB, VEZF1, VEZT, VGF, VGLL3, VGLL4, VHL, VILL, VIM, VIPAS39, VIRMA, VKORC1,
VKORC1L1, VLDLR, VMA12, VMA21, VMA22, VMAC, VMP1, VOPP1, VPS11, VPS13A, VPS13B, VPS13C, VPS16, VPS18, VPS25, VPS26A, VPS26B, VPS26C, VPS28, VPS29, VPS33A, VPS33B, VPS35, VPS35L, VPS36,
VPS37A, VPS37B, VPS37C, VPS37D, VPS39, VPS41, VPS45, VPS4A, VPS4B, VPS50, VPS51, VPS52, VPS53, VPS72, VPS8, VPS9D1, VRK1, VRK2, VRK3, VRTN, VSIG10, VSIG10L, VSNL1, VTA1, VTCN1,
VTI1A, VTI1B, VTN, VWA1, VWA2, VWA3B, VWA5A, VWA5B2, VWA7, VWA8, VWDE, WAC, WAPL, WARS1, WARS2, WAS, WASF1, WASF2, WASF3, WASHC2A, WASHC2C, WASHC4, WASHC5, WASL, WBP1,
WBP11, WBP1L, WBP2, WBP4, WDCP, WDFY1, WDFY2, WDFY3, WDHD1, WDPCP, WDR1, WDR11, WDR12, WDR13, WDR17, WDR18, WDR19, WDR20, WDR24, WDR25, WDR26, WDR27, WDR3, WDR31, WDR33,
WDR35, WDR36, WDR37, WDR38, WDR4, WDR41, WDR43, WDR44, WDR45, WDR45B, WDR46, WDR47, WDR48, WDR5, WDR53, WDR54, WDR55, WDR59, WDR5B, WDR6, WDR62, WDR7, WDR70, WDR73, WDR74,
WDR75, WDR76, WDR77, WDR81, WDR82, WDR83, WDR83OS, WDR87, WDR89, WDR90, WDR91, WDR93, WDSUB1, WDTC1, WEE1, WFDC1, WFDC3, WFS1, WHAMM, WHR1, WHRN, WIF1, WIPF2, WIPI1, WIPI2,
WIZ, WNK1, WNT1, WNT10B, WNT2B, WNT3, WNT7B, WNT9B, WRAP53, WRAP73, WRN, WRNIP1, WSB1, WSB2, WT1, WTAP, WWC1, WWC2, WWOX, WWP1, WWP2, WWTR1, XAB2, XBP1, XKR8,
XKR9, XPA, XPC, XPNPEP1, XPNPEP3, XPO1, XPO4, XPO5, XPO6, XPO7, XPOT, XPR1, XRCC1, XRCC2, XRCC3, XRCC4, XRCC5, XRCC6, XRN1, XRN2, XRRA1, XTBD1, XXYLT1, XYLB, XYLT2,
YAE1, YAF2, YAP1, YARS1, YARS2, YBEY, YBX1, YBX2, YBX3, YDJC, YEATS2, YEATS4, YES1, YIF1A, YIF1B, YIPF1, YIPF2, YIPF3, YIPF4, YIPF5, YIPF6, YIPF7, YJU2, YJU2B, YKT6,
YLPM1, YME1L1, YOD1, YPEL1, YPEL2, YPEL3, YPEL5, YRDC, YTHDC1, YTHDC2, YTHDF1, YTHDF2, YTHDF3, YWHAB, YWHAE, YWHAG, YWHAH, YWHAQ, YWHAZ, YY1, YY1AP1, ZAP70, ZAR1L, ZBED11, ZBED3,
ZBED4, ZBED6, ZBED8, ZBED8L, ZBTB1, ZBTB10, ZBTB11, ZBTB12, ZBTB14, ZBTB17, ZBTB2, ZBTB20, ZBTB21, ZBTB22, ZBTB24, ZBTB25, ZBTB26, ZBTB3, ZBTB32, ZBTB33, ZBTB34, ZBTB35, ZBTB37, ZBTB38, ZBTB4,
ZBTB40, ZBTB41, ZBTB42, ZBTB43, ZBTB44, ZBTB45, ZBTB48, ZBTB49, ZBTB5, ZBTB6, ZBTB7A, ZBTB7B, ZBTB7C, ZBTB8A, ZBTB8B, ZBTB9, ZC2HC1A, ZC2HC1C, ZC3H10, ZC3H11A, ZC3H11D, ZC3H12A, ZC3H12D, ZC3H13, ZC3H14,
ZC3H15, ZC3H18, ZC3H3, ZC3H4, ZC3H6, ZC3H7A, ZC3H7B, ZC3H8, ZC3HAV1, ZC3HAV1L, ZC3HC1, ZCCHC10, ZCCHC17, ZCCHC2, ZCCHC24, ZCCHC4, ZCCHC7, ZCCHC8, ZCCHC9, ZCRB1, ZCWPW1, ZCWPW2, ZDHHC1, ZDHHC12, ZDHHC13,
ZDHHC14, ZDHHC16, ZDHHC17, ZDHHC2, ZDHHC21, ZDHHC23, ZDHHC24, ZDHHC3, ZDHHC4, ZDHHC5, ZDHHC6, ZDHHC7, ZDHHC9, ZEB1, ZEB2, ZER1, ZFAND1, ZFAND2A, ZFAND2B, ZFAND3, ZFAND4, ZFAND5, ZFAND6, ZFAT, ZFC3H1,
ZFHX2, ZFP1, ZFP14, ZFP2, ZFP3, ZFP30, ZFP36, ZFP36L1, ZFP36L2, ZFP62, ZFP64, ZFP69B, ZFP90, ZFP91, ZFP91-CNTF, ZFPL1, ZFPM1, ZFPM2, ZFR, ZFR2, ZFTRAF1, ZFX, ZFY, ZFYVE1, ZFYVE16,
ZFYVE19, ZFYVE21, ZFYVE26, ZFYVE27, ZFYVE28, ZFYVE9, ZG16B, ZGLP1, ZGPAT, ZGRF1, ZHX1, ZHX1-C8orf76, ZHX2, ZHX3, ZIC1, ZIC2, ZIC3, ZIC4, ZIM2, ZKSCAN1, ZKSCAN2, ZKSCAN3, ZKSCAN4, ZKSCAN5, ZKSCAN8,
ZMAT1, ZMAT2, ZMAT5, ZMIZ1, ZMIZ2, ZMPSTE24, ZMYM2, ZMYM4, ZMYM5, ZMYM6, ZMYND10, ZMYND11, ZMYND12, ZMYND15, ZMYND19, ZMYND8, ZNF10, ZNF100, ZNF101, ZNF106, ZNF107, ZNF117, ZNF12, ZNF121, ZNF124,
ZNF133, ZNF134, ZNF136, ZNF138, ZNF14, ZNF140, ZNF141, ZNF142, ZNF143, ZNF146, ZNF148, ZNF160, ZNF165, ZNF169, ZNF17, ZNF174, ZNF175, ZNF18, ZNF180, ZNF181, ZNF182, ZNF184, ZNF185, ZNF189, ZNF19,
ZNF195, ZNF2, ZNF20, ZNF200, ZNF202, ZNF205, ZNF207, ZNF212, ZNF213, ZNF217, ZNF219, ZNF221, ZNF223, ZNF225, ZNF226, ZNF227, ZNF229, ZNF23, ZNF232, ZNF233, ZNF234, ZNF235, ZNF236, ZNF239, ZNF24,
ZNF248, ZNF25, ZNF250, ZNF251, ZNF253, ZNF256, ZNF26, ZNF260, ZNF263, ZNF266, ZNF267, ZNF268, ZNF275, ZNF276, ZNF277, ZNF28, ZNF280A, ZNF280B, ZNF280C, ZNF280D, ZNF282, ZNF283, ZNF284, ZNF285, ZNF286A,
ZNF286B, ZNF292, ZNF296, ZNF3, ZNF30, ZNF300, ZNF302, ZNF304, ZNF316, ZNF317, ZNF318, ZNF319, ZNF32, ZNF320, ZNF321P, ZNF322, ZNF324, ZNF324B, ZNF326, ZNF329, ZNF331, ZNF334, ZNF335, ZNF337, ZNF33A,
ZNF33B, ZNF34, ZNF343, ZNF345, ZNF346, ZNF35, ZNF350, ZNF354A, ZNF354B, ZNF354C, ZNF367, ZNF37A, ZNF383, ZNF384, ZNF385A, ZNF391, ZNF394, ZNF395, ZNF397, ZNF398, ZNF407, ZNF408, ZNF41, ZNF410, ZNF416,
ZNF417, ZNF425, ZNF426, ZNF428, ZNF43, ZNF430, ZNF432, ZNF436, ZNF438, ZNF44, ZNF440, ZNF441, ZNF442, ZNF443, ZNF444, ZNF446, ZNF449, ZNF45, ZNF451, ZNF460, ZNF461, ZNF462, ZNF468, ZNF473, ZNF48,
ZNF483, ZNF484, ZNF485, ZNF487, ZNF488, ZNF490, ZNF496, ZNF497, ZNF500, ZNF501, ZNF503, ZNF507, ZNF510, ZNF511, ZNF511-PRAP1, ZNF512, ZNF512B, ZNF514, ZNF517, ZNF518A, ZNF519, ZNF524, ZNF525, ZNF526, ZNF527,
ZNF529, ZNF530, ZNF540, ZNF544, ZNF546, ZNF547, ZNF548, ZNF549, ZNF550, ZNF551, ZNF552, ZNF554, ZNF555, ZNF557, ZNF558, ZNF561, ZNF562, ZNF564, ZNF565, ZNF567, ZNF568, ZNF569, ZNF57, ZNF570, ZNF571,
ZNF572, ZNF574, ZNF575, ZNF576, ZNF579, ZNF580, ZNF581, ZNF582, ZNF584, ZNF585A, ZNF585B, ZNF586, ZNF587, ZNF587B, ZNF589, ZNF592, ZNF593, ZNF594, ZNF596, ZNF597, ZNF598, ZNF599, ZNF600, ZNF607, ZNF608,
ZNF609, ZNF610, ZNF611, ZNF614, ZNF616, ZNF620, ZNF621, ZNF622, ZNF623, ZNF624, ZNF627, ZNF628, ZNF629, ZNF630, ZNF638, ZNF639, ZNF641, ZNF644, ZNF646, ZNF649, ZNF652, ZNF653, ZNF654, ZNF66, ZNF664,
ZNF668, ZNF669, ZNF670, ZNF670-ZNF695, ZNF672, ZNF674, ZNF675, ZNF678, ZNF680, ZNF682, ZNF684, ZNF687, ZNF688, ZNF689, ZNF691, ZNF692, ZNF695, ZNF696, ZNF697, ZNF7, ZNF70, ZNF700, ZNF703, ZNF704, ZNF706,
ZNF707, ZNF708, ZNF709, ZNF710, ZNF713, ZNF718, ZNF721, ZNF724, ZNF726, ZNF736, ZNF74, ZNF740, ZNF747, ZNF749, ZNF75A, ZNF75D, ZNF76, ZNF761, ZNF764, ZNF765, ZNF766, ZNF768, ZNF77, ZNF770, ZNF771,
ZNF774, ZNF775, ZNF778, ZNF780A, ZNF780B, ZNF782, ZNF783, ZNF784, ZNF785, ZNF786, ZNF787, ZNF789, ZNF79, ZNF790, ZNF791, ZNF793, ZNF799, ZNF8, ZNF800, ZNF805, ZNF81, ZNF813, ZNF814, ZNF816, ZNF821,
ZNF823, ZNF827, ZNF829, ZNF83, ZNF830, ZNF837, ZNF839, ZNF84, ZNF841, ZNF843, ZNF844, ZNF845, ZNF846, ZNF85, ZNF850, ZNF852, ZNF860, ZNF862, ZNF865, ZNF879, ZNF891, ZNF92, ZNF93, ZNFX1, ZNG1B,
ZNHIT1, ZNHIT2, ZNHIT3, ZNHIT6, ZNRD2, ZNRF1, ZNRF2, ZNRF3, ZP3, ZPR1, ZRANB2, ZRANB3, ZRSR2, ZSCAN16, ZSCAN18, ZSCAN2, ZSCAN20, ZSCAN21, ZSCAN22, ZSCAN25, ZSCAN26, ZSCAN29, ZSCAN30, ZSCAN31, ZSCAN32,
ZSCAN5A, ZSCAN9, ZSWIM1, ZSWIM3, ZSWIM4, ZSWIM6, ZSWIM7, ZSWIM8, ZSWIM9, ZUP1, ZW10, ZWILCH, ZWINT, ZXDC, ZYG11A, ZYX, ZZEF1, ZZZ3

Transcription factor: MNT (MAX network transcriptional repressor)
